Organism: Caenorhabditis elegans
Source: WormBase anatomy annotations (part 2 of 2)
Further genes annotated only to more specific terms: 2982

Genes expressed here, continued:
- mlp-1 (Cysteine-rich protein 1): WBPaper00006525; WBPaper00038444 | enriched, WBPaper00029359
- poml-1: partial, WBPaper00040420
- paqr-2: WBPaper00006525; WBPaper00039827 | enriched, WBPaper00029359
- pha-4: WBPaper00037946 | partial, WBPaper00029337
- sop-3: WBPaper00004616
- ceh-38: WBPaper00003098; WBPaper00029055
- anoh-1: partial, WBPaper00046916
- arrd-6: partial, WBPaper00005281
- unc-80: WBPaper00064001
- snt-3: WBPaper00061027
- twk-7: partial, WBPaper00049960
- ztf-6: WBPaper00027683 | partial, WBPaper00029055
- ncx-4: partial, WBPaper00043925
- mfb-1 (F-box domain-containing protein): WBPaper00024548
- adr-1: WBPaper00059585
- cwc-15: WBPaper00038444 | enriched, WBPaper00029359
- mec-6: partial, WBPaper00005591
- cdk-4: WBPaper00003752
- csb-1: WBPaper00005346
- tag-180: partial, WBPaper00027747
- ser-6: partial, WBPaper00031915
- clh-2: WBPaper00003797; WBPaper00004423
- gid-8: WBPaper00006525; WBPaper00038444 | enriched, WBPaper00029359
- drr-2 (RRM domain-containing protein): WBPaper00036246
- srh-201: partial, WBPaper00053510
- snt-1: partial, WBPaper00029143
- pros-1: partial, WBPaper00029055; WBPaper00041965
- cysl-1: WBPaper00040881 | partial, WBPaper00040881
- akir-1: WBPaper00054913
- glb-6: WBPaper00032254 | partial, WBPaper00005281
- smf-3: WBPaper00035485
- mgl-1: WBPaper00046658
- nhr-66: WBPaper00060702
- tyra-2: WBPaper00006180
- fkh-7: WBPaper00005730; WBPaper00042262 | partial, WBPaper00042262
- egl-13: WBPaper00003386 | partial, WBPaper00042262
- oxy-5: WBPaper00037883
- mvb-12: uncertain, WBPaper00044287
- cca-1: WBPaper00006525; WBPaper00025210 | partial, WBPaper00050728
- hmg-1.1: partial, WBPaper00027683
- flp-21: partial, WBPaper00050713
- mod-1: WBPaper00032881 | partial, WBPaper00004415; WBPaper00040967; WBPaper00041535
- fkh-8: WBPaper00005730 | partial, WBPaper00065747
- lin-29: WBPaper00056872
- nucb-1: WBPaper00006194 | enriched, WBPaper00029359
- fntb-1: partial, WBPaper00049708
- ncam-1: partial, WBPaper00059984
- crtc-1: WBPaper00038172
- ckk-1 (Calcium/calmodulin-dependent protein kinase kinase): WBPaper00005563
- egl-3: WBPaper00004977; WBPaper00006525 | enriched, WBPaper00029359
- wdr-5.1: WBPaper00032309
- ddb-1: partial, WBPaper00028868
- nhr-40: WBPaper00028428
- cdc-25.4: WBPaper00050301
- tom-1: partial, WBPaper00026714
- unc-53: WBPaper00032514 | enriched, WBPaper00029359
- mlc-3: WBPaper00038444
- daf-5: WBPaper00006425 | partial, WBPaper00006391
- glp-1: partial, WBPaper00041920
- ccpp-1: uncertain, WBPaper00040278
- crh-2: WBPaper00006525; WBPaper00042262
- bkip-1: WBPaper00037877

Genes expressed here: WBPaper00006525 | enriched, WBPaper00029359 (136):
cmk-1, tpa-1, ceh-48, vha-15, clic-1, hel-1, C50D2.2, cpna-2, pptr-2, btbd-10, T22D1.3, gspd-1, ttyh-1, siah-1, epn-1, rhr-1, rpm-1, dsh-1, dyn-1, cct-2, pak-2, mkk-4, haf-7, maea-1, sir-2.2,
cbp-1, stdh-1, fbl-1, lip-1, C03A3.2, dgk-4, dnj-11, slo-2, F35A5.8, rap-2, ppk-2, unc-43, Y54G11A.7, rpy-1, mthf-1, erd-2.1, sqst-1, kin-19, C08B6.8, usp-39, snb-1, tent-5, rpl-17, frm-4, C32F10.8,
nekl-3, tbc-10, ntl-2.1, rpt-3, gid-1, eif-3.H, tbc-11, clp-9, bltp-2, add-1, gsp-2, nra-4, pld-1, rpsa-1, ttm-5, sad-1, F10E7.5, sdha-1, gpc-1, rpl-32, atg-18, Y47G6A.7, unc-26, amt-3, rund-1,
pgp-2, rpl-19, crim-1, kdin-1, phac-1, fubl-1, eat-17, vdac-1, haly-1, nol-6, adss-1, stn-1, par-1, sre-6, rab-6.2, kin-18, miz-1, nstp-4, ngp-1, pdfr-1, isp-1, lrp-2, anp-1, bec-1, unc-57,
acl-8, snt-4, gpd-2, hrg-13, cerk-1, hpo-11, let-2, tiar-1, hmg-11, Y43F4A.1, scav-3, vig-1, clp-1, idhb-1, tceb-3, hex-1, atp-2, nnt-1, W08F4.3, sti-1, snr-5, rsp-8, bris-1, enol-1, F35D11.3,
arf-1, C17H11.6, unc-101, serp-1.1, tre-3, gpa-10, mgrn-1, pdhb-1, let-92, tsg-101, vps-45

Genes expressed here: WBPaper00006525 (393):
F38A5.2, acds-10, fax-1, nhr-112, sur-6, cyp-29A2, nmy-1, ham-3, arl-6, swsn-7, eif-1.A, syx-6, rnr-1, bug-1, gon-1, srt-65, pinn-1, lin-40, ZK1067.4, dhs-9, djr-1.2, Y73F8A.5, tes-1, dve-1, mtch-1,
ubc-1, pbrm-1, srt-70, sra-23, uaf-2, sknr-1, his-71, algn-5, Y19D10A.10, zig-5, abch-1, unc-73, sre-45, tmem-189, mboa-6, cln-3.2, spot-1, ant-1.4, sre-27, F13H10.1, rga-6, tep-1, sftb-2, ZK652.8, tax-4,
srab-8, rege-1, nte-1, ech-1.2, pnk-4, sru-38, srv-1, sym-4, dnc-5, M106.3, srsx-30, cnx-1, Y54F10AL.1, R02E12.4, rps-21, rap-1, strt-10, F45F2.9, D2007.2, T05H10.1, dsh-2, syf-3, plp-1, F10E9.11, pat-4,
rpn-8, istr-1, paa-1, prk-1, srb-6, F34H10.4, wdr-23, cul-5, cids-1, myrf-1, ari-1.4, srab-12, nhr-20, pad-1, nhl-2, pamn-1, tre-4, fzo-1, fkb-6, kap-1, aman-1, lurp-1, C54D10.10, klc-2, ntfc-1,
srx-9, dgk-1, trp-2, ppm-1.A, npr-6, mai-2, sre-52, sdhb-1, sra-39, anoh-2, srz-13, mecr-1, tbc-16, sra-25, epg-6, apm-3, unc-44, aagr-3, best-13, str-111, let-418, rab-30, gsp-1, exc-6, alp-1,
oga-1, T28D9.1, syx-5, srab-23, srb-3, gipc-2, pde-1, nas-31, T04C9.1, ugt-58, acbp-6, F41E7.9, tli-1, madd-2, drn-1, cash-1, pqe-1, Y108G3AL.2, pptr-1, hinf-1, srd-15, K05D4.9, har-1, lev-9, sul-3,
grl-6, anat-1, ptr-5, tomm-40, mrps-23, repo-1, R10F2.5, mstr-1, apb-1, srw-138, hlh-30, gst-10, C23G10.10, nonu-1, vrk-1, ttr-8, F36D4.5, pde-2, rpl-12, dys-1, plrg-1, nhr-185, M03E7.1, egl-2, pelo-1,
dlc-1, phb-2, nas-39, tbcd-1, srxa-15, peli-1, tmed-4, tag-52, svh-5, pabp-2, cyk-4, gly-12, ZK287.1, ggtb-1, soap-1, ZK792.1, rpl-7A, spg-20, igcm-1, klp-13, twk-46, dao-3, sto-1, srh-79, grl-2,
rbm-26, ceh-57, mks-6, viln-1, otub-3, rsp-1, let-502, ift-81, cyp-14A3, F26A1.7, wdr-5.2, nhx-8, jhdm-1, rpn-3, mrp-2, vps-52, smo-1, vab-3, srab-4, sre-18, gpx-6, dyf-18, F53B1.2, Y37E11B.5, srab-20,
Y55D9A.2, slc-17.2, taf-5, vps-32.1, srt-20, nssp-7, Y38E10A.2, cdc-73, ZC13.1, C56G2.9, gst-38, ipla-6, F13E6.1, arl-13, nprt-1, srh-18, lat-1, pde-3, pes-7, osm-10, lhpp-1, dog-1, T04B8.5, ufd-3, vps-36,
syf-1, npp-19, srxa-7, rgs-9, adah-1, sre-30, C16C10.4, mrp-6, trx-4, Y75B8A.7, rgs-1, srx-110, pdi-6, sahd-1, F21G4.1, asna-1, T28C6.7, eak-7, unc-70, spp-10, srz-1, R02F2.1, swsn-4, sre-43, rsp-3,
erfa-3, srx-113, snap-1, R05G6.1, sec-5, dyf-7, prel-1, srab-9, alh-10, twf-2, nhr-4, abts-4, arl-8, W02B3.4, srbc-58, rps-15A, cdgs-1, pat-2, ampd-1, rskn-2, ostd-1, pap-1, rps-4, vamp-8, cts-1,
pssy-1, unc-116, sel-9, srab-11, T28D6.4, eif-1, srab-10, srxa-6, srab-14, F56C9.10, pcyt-1, ced-4, pgp-9, zipt-16, tag-196, sra-10, hosl-1, hsb-1, C18F10.7, srg-8, vps-32.2, fdx-2, scd-2, nex-4, rpt-4,
srxa-3, C01F1.6, scd-1, C29H12.2, ric-8, denn-4, str-90, cye-1, srg-13, vps-8, aak-2, sre-23, mdt-15, eif-2Bepsilon, sra-11, vps-37, lis-1, C02F12.5, R144.10, tbc-18, F53C11.5, nmy-2, hsp-3, arl-1, srh-15,
fath-1, daf-31, ZC506.1, cfh-1, srb-10, swan-2, ZK829.7, srx-114, srz-45, atg-2, rpl-28, lin-13, rab-1, glc-4, zig-8, E02D9.1, srg-7, cct-7, ldp-1, stau-1, eat-4, depd-5, sra-36, spin-1, odr-8,
sru-17, spk-1, C37C3.2, orai-1, F16A11.1, hum-1, C35D10.12, rps-29, trxr-2, rpl-34, nmt-1, R11.3, panl-2, imph-1, srx-105, sre-31, madd-4, nipi-3

Genes expressed here: WBPaper00006525; WBPaper00041177 (8):
- bbs-1 (BBSome complex member BBS1)
- bbs-5 (BBSome complex member bbs-5)
- bbs-8 (Tetratricopeptide repeat protein 8)
- dyf-2 (WD repeat-containing protein dyf-2)
- dyf-3 (Clusterin-associated protein 1 homolog)
- dyf-5 (Serine/threonine-protein kinase dyf-5)
- nphp-1 (Nephrocystin-1-like protein)
- osm-12 (BBSome complex member bbs-7)

Genes expressed here: WBPaper00006525; WBPaper00038444 (9):
cbpl-1, daf-41, T10B11.6, prmt-1, lgg-1, lnkn-1, emre-1, F37H8.5, dgtr-1

Genes expressed here: WBPaper00006525 | partial, WBPaper00053510 (5):
- sra-14 (G protein-coupled receptor)
- srz-42 (Serpentine Receptor, class Z)
- sre-22 (Serpentine Receptor, class E (Epsilon))
- sre-4 (Serpentine Receptor, class E (Epsilon))
- srb-16 (Serpentine receptor class beta-16)

Genes expressed here: WBPaper00032329 (20):
- mir-2 (ncRNA)
- mir-228 (ncRNA)
- mir-231 (ncRNA)
- mir-234 (ncRNA)
- mir-241 (ncRNA)
- mir-250 (ncRNA)
- mir-268 (ncRNA)
- mir-35 (ncRNA)
- mir-392 (ncRNA)
- mir-41 (ncRNA)
- mir-48 (ncRNA)
- mir-53 (ncRNA)
- mir-54 (ncRNA)
- mir-56 (ncRNA)
- mir-59 (ncRNA)
- mir-61 (ncRNA)
- mir-71 (ncRNA)
- mir-76 (ncRNA)
- mir-793 (ncRNA)
- mir-90 (ncRNA)

Genes expressed here: WBPaper00003915 | partial, WBPaper00004975 (4):
nlp-11, nlp-12, nlp-8, nlp-9

Genes expressed here: WBPaper00004623; WBPaper00042184 (6):
ins-1, ins-11, ins-3, ins-4, ins-7, ins-8

Genes expressed here: WBPaper00026667 (7):
- F13A2.4 (Gag-pol polyprotein)
- did-2 (Charged multivesicular body protein 1b)
- pacs-1 (Phosphofurin acidic cluster sorting protein 2)
- F23H11.4 (Rho-GAP domain-containing protein)
- apa-2 (AP-2 complex subunit alpha)
- nab-1 (Neurabin-1)
- figo-1 (SAC domain-containing protein)

Genes expressed here: WBPaper00027076 (4):
C35E7.4, ccr-4, oig-2, sma-1

Genes expressed here: WBPaper00027104 (13):
- daf-6 (SSD domain-containing protein)
- egl-6 (G-protein coupled receptors family 1 profile domain-containing protein)
- ergi-2 (Endoplasmic reticulum-Golgi intermediate compartment protein 2)
- F08D12.7 (T20D4.11-like domain-containing protein)
- F56B6.6 (CC domain-containing protein)
- K03A1.4 (EF-hand domain-containing protein)
- M60.6 (Tetraspanin family protein)
- npr-16 (G-protein coupled receptors family 1 profile domain-containing protein)
- rbc-1 (RAVE complex protein Rav1 C-terminal domain-containing protein)
- rev-1 (DNA repair protein REV1)
- sgcb-1 (Beta-sarcoglycan)
- srlf-3 (SXP/RAL-2 family protein Ani s 5-like cation-binding domain-containing protein)
- zig-4 (Zwei Ig domain protein zig-4)

Genes expressed here: WBPaper00029055 (23):
- sea-1 (T-box transcription factor 18)
- oma-1 (CCCH-type zinc finger protein oma-1)
- nhr-56 (NR LBD domain-containing protein;Nuclear Hormone Receptor family)
- ceh-58 (Homeobox domain-containing protein)
- pos-1 (RNA-binding protein pos-1)
- moe-3 (CCCH-type zinc finger protein moe-3)
- nhr-237 (NR LBD domain-containing protein)
- hmg-4 (FACT complex subunit SSRP1-A)
- zip-5 (BZIP domain-containing protein)
- ztf-18 (C2H2-type domain-containing protein)
- fos-1 (Transcription factor fos-1)
- egl-18 (Putative transcription factor egl-18)
- pole-3 (DNA polymerase epsilon subunit 3)
- php-3 (Homeobox protein php-3)
- npr-21 (G-protein coupled receptors family 1 profile domain-containing protein)
- ceh-39 (Homeobox protein ceh-39)
- ceh-43 (Homeobox domain-containing protein;Homeobox protein ceh-43)
- F37B4.10 (C2H2-type domain-containing protein)
- fan-1 (Fanconi-associated nuclease;Fanconi-associated nuclease 1 homolog)
- nhr-156 (Nuclear Hormone Receptor family)
- nhr-133 (Nuclear hormone receptor family member nhr-133)
- ceh-81 (Homeobox domain-containing protein)
- dmd-9 (DM domain-containing protein)

Genes expressed here: WBPaper00030839 (4):
F55C12.4 sto-4 acc-4 C01G6.4

Genes expressed here: WBPaper00031532 (7):
- F32D8.15 (Anti-sigma factor)
- rab-37 (RAB family)
- lig-4 (DNA ligase IV)
- K10B2.4 (Protein Asterix)
- nssp-84 (neuronal small secreted protein)
- blos-1 (Biogenesis of lysosome-related organelles complex 1 subunit 1)
- ZC155.2 (Histone H2A/H2B/H3 domain-containing protein)

Genes expressed here: WBPaper00032254 (16):
glb-1, glb-11, glb-16, glb-17, glb-19, glb-22, glb-24, glb-25, glb-27, glb-28, glb-29, glb-30, glb-32, glb-4, glb-7, glb-9

Genes expressed here: WBPaper00037946 (7):
blmp-1, egl-27, egl-5, elt-3, eor-1, mdl-1, unc-130

Genes expressed here: WBPaper00041177 (17):
- che-11 (WD_REPEATS_REGION domain-containing protein)
- che-13 (Intraflagellar transport protein che-13)
- che-2 (WD_REPEATS_REGION domain-containing protein)
- dyf-13 (Intraflagellar transport protein 56 homolog)
- gasr-8 (uncharacterized protein)
- ift-139 (Tetratricopeptide repeat protein 21 homolog)
- mks-1 (MecKel-Gruber Syndrome (MKS) homolog)
- mks-3 (Meckelin)
- mksr-2 (B9 domain-containing protein 2)
- nhr-258 (Nuclear Hormone Receptor family)
- nphp-4 (uncharacterized protein)
- nud-1 (Nuclear migration protein nudC)
- osm-5 (Intraflagellar transport protein 88 homolog)
- tub-1 (Tubby protein homolog 1)
- xbx-3 (X-BoX promoter element regulated)
- xbx-5 (X-BoX promoter element regulated)
- xbx-9 (XK-related protein)

Genes expressed here: WBPaper00042184 (8):
- ins-10 (INSulin related)
- ins-15 (INSulin related)
- ins-25 (INSulin related)
- ins-26 (INSulin related)
- ins-28 (INSulin related)
- ins-32 (INSulin related)
- ins-39 (INSulin related)
- ins-9 (INSulin related)

Genes expressed here: WBPaper00042262 (6):
- egl-44 (TEA domain-containing protein;Transcription enhancer factor-like protein egl-44)
- nurf-1 (Bromo domain-containing protein;Bromodomain-containing protein;DDT domain-containing protein;Nucleosome-remodeling factor subunit NURF301;Nucleosome-remodeling factor subunit NURF301-like)
- jun-1 (BZIP domain-containing protein;Transcription factor jun-1)
- nhr-46 (Nuclear Hormone Receptor family)
- dmd-6 (DM domain-containing protein)
- attf-4 (AT hook-containing protein attf-4)

Genes expressed here: enriched, WBPaper00029359 (196):
kel-3, vha-13, copa-1, mce-1, mrpl-16, frl-1, larp-1, grd-13, tre-2, idha-1, sft-4, ceh-33, mrp-5, F09E5.3, tsn-1, nex-2, vit-6, T22C1.6, unc-10, ajm-1, vps-13A, Y82E9BR.3, acdh-11, hmg-1.2, ketn-1,
sup-12, cyn-7, mec-4, grd-10, metl-1, B0280.7, T04B2.3, copb-1, F52D10.2, Y32H12A.8, rpl-38, rpl-23, lin-39, myo-5, F09G2.8, hsp-110, T09B4.8, Y32H12A.1, F07B7.13, kars-1, lim-4, atg-16.1, F11F1.1, egli-1, tag-243,
vha-12, sod-3, F46H5.4, qua-1, abt-4, rnf-145, sfxn-1.5, nhr-63, erp-44.1, rgl-1, pkn-1, tns-1, eif-3.E, srh-11, dis-3, myo-2, mtss-1, ptb-1, K04F10.2, cdh-4, folt-1, nhl-1, unc-41, trhr-1, vha-16,
unc-33, dlat-1, unc-98, gck-2, R11F4.1, alh-6, tdo-2, unc-119, mboa-1, unc-94, pgm-1, mdt-8, sma-2, hlh-1, ccdc-149, F19B6.1, T12A2.3, dct-6, ceh-23, mvk-1, let-721, Y73E7A.3, nhr-58, srlf-1, mtl-1,
sec-61.G, dyla-1, Y73F4A.2, rbm-28, unc-54, lgc-34, lim-8, Y75B7AR.1, lron-14, sams-3, pat-10, C50D2.7, lin-1, gfat-1, W01A11.1, atf-6, rgef-1, dnj-7, gdh-1, nas-25, nhr-219, pmp-5, mrps-17, csn-5, Y59C2A.2,
C27D8.4, atn-1, ost-1, agr-1, grd-14, trmt-10C.2, pat-3, mtr-4, semo-1, zipt-7.1, idpp-12, mask-1, atp-1, zipt-17, unc-52, twk-6, ndua-5, cdf-1, asm-1, K10B3.1, glna-2, cul-3, phy-2, cfim-1, F20D6.11,
Y54G2A.18, rpl-18A, mrpl-20, adk-1, gpx-5, tin-44, pccb-1, cap-1, tmed-10, rps-23, let-756, ZK792.4, nrd-1, col-129, epc-1, mig-38, flwr-1, T09F3.2, pcca-1, got-1.2, nath-10, rbm-39, ptr-19, unc-78, gana-1,
bet-1, R53.4, ipp-5, mrpl-40, R07E5.7, tsp-8, Y69A2AR.18, nhr-41, cnnm-3, fhod-1, best-24, ifc-2, C05D11.5, exp-2, anmt-1, eif-3.B, eif-3.L, nhr-226, T04A6.1, tig-2, unc-89

Genes expressed here: partial, WBPaper00002318 (4):
rpia-1, unc-32, ZK643.5, arrd-15

Genes expressed here: partial, WBPaper00004975 (5):
- nlp-10 (Neuropeptide-Like Protein)
- nlp-20 (Neuropeptide-Like Protein)
- nlp-6 (Neuropeptide-Like Protein)
- nlp-21 (Neuropeptide-Like Protein)
- nlp-18 (Neuropeptide-Like Protein)

Genes expressed here: partial, WBPaper00029055 (33):
atf-2, C46E10.8, ceh-14, ceh-18, ceh-19, ceh-24, ceh-5, ceh-6, ceh-62, ceh-63, ceh-79, ceh-85, ceh-87, ceh-90, dhhc-12, fkh-2, gei-3, hbl-1, lsy-27, mls-2, nhr-108, nhr-181, nhr-188, nhr-228, nhr-44,
nhr-51, nhr-54, nob-1, npax-3, srx-41, T06G6.5, tbx-39, Y5F2A.4

Genes expressed here: partial, WBPaper00044287 (9):
- coel-1 (Tubulin-specific chaperone cofactor E-like protein)
- nkb-1 (Sodium/potassium-transporting ATPase subunit beta-1)
- golg-2 (Golgin subfamily A conserved domain-containing protein)
- rab-39 (Ras-related protein rab-39)
- R05G6.10 (Ras-GEF domain-containing family member 1B;Ras-GEF domain-containing protein)
- C15C8.4 (Alpha-2-macroglobulin RAP C-terminal domain-containing protein)
- C33A11.2 (Aa_trans domain-containing protein)
- F08B12.10 (ncRNA)
- kin-14 (Tyrosine-protein kinase)

Structure: tail neuron
neuron with its cell body situated in the tail, posterior to rectum.
Identifier: WBbt:0006759
Parent terms: is a neuron; part of tail ganglion
Child terms with annotated genes: dorsal-rectal ganglion neuron (1366); lumbar neuron (2821)
